Gene list: IFNA17
Species: Homo sapiens
Database: Harmonizome dataset Pathway Commons Protein-Protein Interactions
Description: interferon, alpha 17.  (NCBI Entrez Gene Database, 3451)
Link: http://www.ncbi.nlm.nih.gov/gene/3451
Set type: interacting protein
Association: protein-protein associations from low-throughput or high-throughput protein-protein interaction data
Measurement: association by data aggregation

Genes (9):
IFNAR1, JAK1, PTPN1, PTPN11, PTPN6, SOCS1, SOCS3, STAT1, TYK2
